GO term: lipopolysaccharide receptor complex
Species: Gallus gallus
Database: Gene Ontology annotations
Description: A multiprotein complex that consists of at least three proteins, CD14, TLR4, and MD-2, each of which is glycosylated and which functions as a lipopolysaccharide (LPS) receptor that primes the innate immune response against bacterial pathogens.
Identifier: GO:0046696
Synonyms: LPS receptor complex
Parent terms: is a signaling receptor complex; is a membrane protein complex
Aspect: cellular component
Evidence codes: IBA biological aspect of ancestor; IEA electronic annotation

Genes annotated directly (5):
- CD14 (CD14 molecule): part of, IBA
- HSPD1 (heat shock protein family D (Hsp60) member 1): part of, IEA
- LY96 (lymphocyte antigen 96): part of, IBA; IEA
- TLR4 (toll like receptor 4): part of, IBA; IEA
- TRIL (TLR4 interactor with leucine rich repeats): part of, IBA; IEA
